hsa-miR-3922-3p
Homo sapiens, Harmonizome dataset TargetScan Predicted Conserved microRNA Targets

Link: http://www.targetscan.org/cgi-bin/targetscan/vert_70/targetscan.cgi?mirg=hsa-miR-3922-3p
Set type: microRNA
Association: target gene-microRNA associations predicted using conserved miRNA seed sequences
Measurement: association by computational motif search

Genes (307):
PLEKHG7 CCNDBP1 CMTM6 HSPB8 POLR3D COL4A4 TRPM8 ADGRL3 SVOP SNHG28 S100A2 TFAP2E ZYG11B CNPY4 KSR2 PPP1R12A AVPR1B LDLRAD4 ZBTB7C MEA1 MCMBP TENM1 C16orf82 RABEP2 MYLK2
GALNT14 OSMR PRDX2 FAM178B NUPR1 SYT13 SEPHS2 SCNN1G ADD2 KLHL40 PAQR7 DISP2 GREM1 ZNF618 UBQLN4 ERBIN SLC12A6 PLOD1 UQCR10 PPP1R37 FKRP STARD7 LMX1A PKIG RILPL1
DST SOX17 SETDB2 PES1 KCNC4 SLC39A7 TSPAN14 OCRL SLC15A1 MED9 SPHK1 DIAPH1 PTPN7 IL33 SAR1A KCTD11 PRICKLE2 SLC45A3 FAM219B RIMOC1 G6PC1 FGF9 CALB1 RALY CADM1
PHF13 FHIP2B ONECUT2 DOCK3 PLA2G5 DSTN SYNJ2BP CDC50A MARCKSL1 FCHSD2 ALKBH5 PIGH MRPL49 SCUBE3 FAT4 ERBB4 UNC45B KDM5C SPRY3 ANKS6 ST6GALNAC3 CLCN5 SLC25A14 AP2M1 ARHGEF3
PKM CLEC4F PEA15 TMEM260 LVRN DYRK2 VWA5B1 AGFG2 ANKRD13A CMC4 IRF2BPL HOXD13 GRB7 RAP1GAP TRPC7 ETS1 CELF1 MAP3K3 FLI1 CACNA1C SMAGP AXIN1 ETV1 KCNJ2 GNAZ
FBXO45 HDGF TNFSF12 PIAS3 BAG1 IRS1 APBA1 RABGAP1 WDR48 CNOT2 UBP1 URM1 AFG2A SLC39A13 SH2B3 CNBP PLXNA2 NOD2 CORO1C DACT3 TEC MMP14 CBX7 ZC3H12C TBKBP1
GLIS3 MYORG CNOT6 MAPK14 CAPS C6orf132 PAG1 REEP2 ADNP TMEM221 RIMS1 TRAFD1 C7 MGAT3 POC1A SRL AREL1 SPACA4 GIT1 SLC31A1 RBM14 SCARF1 SMAD4 ARHGEF12 SLC2A6
CASP2 SNRK PTPRT BCAT1 PSEN1 CCND1 PITPNM2 RNASE13 CTIF ITGA5 CRB2 RETREG3 PDCD7 GRIPAP1 IRF1 RPS10-NUDT3 CHD5 NUDT3 TRIM3 MAX OSBPL9 ZNF579 NCOA3 TMUB2 MAP4K4
HEG1 MAZ TNFRSF8 SLC23A2 LUZP1 GSG1L BCL2L2 TPM3 INO80D PRIMA1 CBX5 KLHDC10 CDK16 BAHD1 CRISPLD1 CHD2 NCOA1 SHF FBXL19 ZNF280C EDC3 COLGALT2 AKAP13 BCL9L CACNB3
KCNK5 CORO2B CD5 VSIR MMP24 KLHL31 AKNA YPEL1 NXPH3 MMP15 SEPSECS AQP2 NYNRIN UBTF SSH3 PKHD1 GPD1 SLC6A17 SP4 PTPRF DCP1A MED19 FOSL2 IYD LMX1B
STC2 GDF11 NXN UBALD1 PEX26 DSTYK VSX2 PRRC2B IGFBP5 IGF1R PACS1 SPTY2D1 SELENOI CD47 TRABD2B PODXL JPH2 PTPN5 B4GALT1 TCL1A PIK3R3 TRIM44 IGF2BP1 NUFIP2 GATA2
LIMD1 ANTXR1 HIPK2 ZNF512B PLCB3 C10orf105 STRN SLC48A1 GPR173 SDK1 SEMA3G CYTH3 ARK2N ZBTB7B PLEKHM3 SSH2 HIC2 PPME1 BACE1 ZNF592 SEPTIN9 DVL3 SH2D5 RAB11FIP4 MYO1D
ABCB8 ZC3H7B MSI1 DUSP4 KIF1A TMEM132E-DT RND2
